Gene list: Decidua
Species: Homo sapiens
Database: Enrichr library Jensen TISSUES
Set type: genes or proteins expressed in a tissue or cell type
Resource: http://tissues.jensenlab.org/

Genes (34):
LIF FOXO1 KLRC1 UNK IL11RA HOXA10 FST KIR2DL4 LGALS1 PRLR HLA-E CSH1 FCGR3B PRL CSF1 TIMP3 PAPPA KLRD1 IL11 TGFB2 FLT1 IL15 LILRB2 LILRB1 IGFBP1
CD69 HLA-C FCGR3A S100A6 HSD11B1 PROK1 HLA-G IDNK NCAM1
